Organism: Danio rerio
Source: Gene Ontology annotations
Aspect: molecular function
Evidence codes: IEA electronic annotation

Genes annotated directly (1):
- cyp11c1 (cytochrome P450, family 11, subfamily C, polypeptide 1): enables, IEA

GO term: steroid 11-beta-monooxygenase activity
Catalysis of the reaction: a steroid + reduced adrenal ferredoxin + O2 = an 11-beta-hydroxysteroid + oxidized adrenal ferredoxin + H2O.
Identifier: GO:0004507
Synonyms: steroid 11-beta-hydroxylase activity
Parent terms: is a steroid hydroxylase activity; is a oxidoreductase activity, acting on paired donors, with incorporation or reduction of molecular oxygen, reduced iron-sulfur protein as one donor, and incorporation of one atom of oxygen
